# pyruvate dehydrogenase complex

Organism: Pseudomonas aeruginosa PAO1
Source: Gene Ontology annotations
Aspect: cellular component
Evidence codes: IBA biological aspect of ancestor; IEA electronic annotation

A multi-enzyme complex that catalyzes the oxidative decarboxylation of pyruvate to form acetyl-CoA. The complex comprises multiple copies of three enzymes referred to as E1, E2 and E3: pyruvate dehydrogenase (E1, which may be a homodimer or a heterotetramer of two alpha and two beta subunits, depending on species), dihydrolipoamide S-acetyltransferase (E2), and dihydrolipoamide dehydrogenase (E3). Additional proteins may also be present.

Genes annotated directly (2):
- PA4150 (dehydrogenase E1 component): part of, IBA
- aceF (dihydrolipoamide acetyltransferase): part of, IEA; IBA

Identifier: GO:0045254
Synonyms: pyruvate dehydrogenase complex (lipoamide)
Parent terms: is a alpha-ketoacid dehydrogenase complex; is a acetyltransferase complex
